Organism: Caenorhabditis elegans
Source: Alliance of Genome Resources curated wild-type expression (part 17 of 18)
Further genes annotated only to more specific terms: 1231

Genes expressed here, continued:
- ufm-1: (larva Ce, in situ reporter) PMID:15338614; (adult Ce, in situ reporter) PMID:15338614
- vps-11: (adult Ce, RNA in situ) PMID:16854972
- nhr-105: (embryo Ce, in situ reporter) PMID:17244357; (L2 larva Ce, in situ reporter) PMID:17244357; 4 more
- nuo-6: (Nematoda Life Stage, in situ reporter) PMID:20346072
- rsef-1: (L4 larva Ce, in situ reporter) PMID:11997343; (adult Ce, in situ reporter) PMID:11997343
- B0303.11: (adult Ce, in situ reporter) PMID:7581455; (L4 larva Ce, in situ reporter) PMID:7581455; 3 more
- hmg-5: (L3 larva Ce, in situ reporter) PMID:17244357; (adult Ce, in situ reporter) PMID:17244357; 9 more
- dpy-22: (adult Ce, in situ reporter) PMID:11997343; (adult Ce, in situ reporter) PMID:15790964; 13 more
- pdhk-2: (Nematoda Life Stage, in situ reporter) PMID:22848591
- otub-1: (Nematoda Life Stage, in situ reporter) PMID:21611156; (larva Ce, in situ reporter) PMID:21611156; 3 more
- npax-4 (Paired domain-containing protein): (L3 larva Ce, in situ reporter) PMID:17244357; (adult Ce, in situ reporter) PMID:17244357; 1 more
- ceh-87: (L2 larva Ce, in situ reporter) PMID:17244357; (L4 larva Ce, in situ reporter) PMID:17244357; 3 more
- mboa-7: (proliferating embryo Ce, in situ reporter) PMID:18094042; (fully-elongated embryo Ce, in situ reporter) PMID:18094042; 6 more
- nhr-7: (Nematoda Life Stage, in situ reporter) PMID:22901814
- tax-4: (larva Ce, in situ reporter) PMID:15338614; (Nematoda Life Stage, in situ reporter) PMID:23886944; 2 more
- kcnl-2: (L4 larva Ce, in situ reporter) PMID:11997343; (L3 larva Ce, in situ reporter) PMID:11997343; 3 more
- cdr-1: (L1 larva Ce, in situ reporter) PMID:12189149; (L2 larva Ce, RNA in situ) PMID:12189149; 8 more
- far-3: (adult Ce, expression assay) PMID:12502713; (L3 larva Ce, expression assay) PMID:12502713; 7 more
- mek-1: (L4 larva Ce, in situ reporter) PMID:11013217; (embryo Ce, in situ reporter) PMID:11013217; 2 more
- frh-1: (Nematoda Life Stage, in situ reporter) PMID:16293572
- amph-1: (Nematoda Life Stage, immunohistochemistry) PMID:19915558; (larva Ce, in situ reporter) PMID:15338614; 3 more
- eak-6: (Nematoda Life Stage, in situ reporter) PMID:16839187
- pxl-1: (Nematoda Life Stage, immunohistochemistry) PMID:21633109; (adult Ce, in situ reporter) PMID:21633109
- pkd-2: (Nematoda Life Stage, immunohistochemistry) PMID:11553327; (Nematoda Life Stage, in situ reporter) PMID:18037411; 10 more
- hcf-1: (adult Ce, immunohistochemistry) PMID:18828672; (Nematoda Life Stage, immunohistochemistry) PMID:18828672; 10 more
- dnj-1: (Nematoda Life Stage, in situ reporter) PMID:27916661
- snr-4: (embryo Ce, immunohistochemistry) PMID:12225665; (adult Ce, immunohistochemistry) PMID:12225665; 1 more
- Y48C3A.1 (ncRNA): (larva Ce, in situ reporter) PMID:15338614; (adult Ce, in situ reporter) PMID:15338614
- ifa-4: (L4 larva Ce, in situ reporter) PMID:14529618; (dauer larva Ce, in situ reporter) PMID:14529618; 6 more
- ser-1: (Nematoda Life Stage, in situ reporter) PMID:27151641; (adult Ce, in situ reporter) PMID:15338614
- sra-7: (adult Ce, in situ reporter) PMID:15338614; (adult Ce, in situ reporter) PMID:7585938; 1 more
- pfk-1.1: (Nematoda Life Stage, in situ reporter) PMID:32853565; (Nematoda Life Stage, in situ reporter) PMID:27068791; 7 more
- efa-6 (Exchange factor for Arf-6): (Nematoda Life Stage, in situ reporter) PMID:26339988; (Nematoda Life Stage, in situ reporter) PMID:17676955; 1 more
- wrt-4: (fully-elongated embryo Ce, in situ reporter) PMID:10523520; (3-fold embryo Ce, in situ reporter) PMID:10523520
- ipla-7 (PNPLA domain-containing protein): (L4 larva Ce, in situ reporter) PMID:11997343; (adult Ce, in situ reporter) PMID:11997343; 3 more
- tub-1: (Nematoda Life Stage, in situ reporter) PMID:16054097; (Nematoda Life Stage, in situ reporter) PMID:31259686
- cdc-25.2: (larva Ce, in situ reporter) PMID:15338614; (adult Ce, in situ reporter) PMID:15338614
- smc-5: (Nematoda Life Stage, immunohistochemistry) PMID:20661436
- ppat-1: (larva Ce, in situ reporter) PMID:15338614; (adult Ce, in situ reporter) PMID:15338614
- vrk-1: (Nematoda Life Stage, in situ reporter) PMID:19679119; (Nematoda Life Stage, in situ reporter) PMID:32937443; 10 more
- nipi-4: (adult Ce, in situ reporter) PMID:22470487; (L4 larva Ce, in situ reporter) PMID:22470487; 4 more
- tpxl-1: (Nematoda Life Stage, immunohistochemistry) PMID:16054030
- mak-2: (Nematoda Life Stage, in situ reporter) PMID:19737525; (all stages Ce, in situ reporter) PMID:24098140
- kxd-1 (KxDL domain-containing protein): (Nematoda Life Stage, in situ reporter) PMID:28823680
- B0511.6: (larva Ce, in situ reporter) PMID:15338614; (adult Ce, in situ reporter) PMID:15338614
- ndc-80: (Nematoda Life Stage, expression assay) PMID:15371340; (Nematoda Life Stage, expression assay) PMID:38656792
- nasp-2: (adult Ce, RNA in situ) PMID:16854972; (larva Ce, in situ reporter) PMID:15338614; 1 more
- dbn-1: (Nematoda Life Stage, in situ reporter) PMID:31118234
- sas-6: (Nematoda Life Stage, expression assay) PMID:32550418; (Nematoda Life Stage, in situ reporter) PMID:22901814; 6 more
- mig-32: (Nematoda Life Stage, in situ reporter) PMID:19211678; (adult Ce, in situ reporter) PMID:19211678; 7 more
- ceh-22: (fully-elongated embryo Ce, in situ reporter) PMID:11783006; (L2 larva Ce, immunohistochemistry) PMID:7925019; 20 more
- ucr-2.2: (larva Ce, in situ reporter) PMID:15338614; (adult Ce, in situ reporter) PMID:15338614
- eri-1: (Nematoda Life Stage, in situ reporter) PMID:14961122; (Nematoda Life Stage, in situ reporter) PMID:18438419; 1 more
- kvs-5: (Nematoda Life Stage, in situ reporter) PMID:21611156
- mir-357: (L3 larva Ce, in situ reporter) PMID:18981266; (L4 larva Ce, in situ reporter) PMID:18981266; 1 more
- mec-7: (Nematoda Life Stage, immunohistochemistry) PMID:7983175
- pxmp-4: (adult Ce, in situ reporter) PMID:15338614; (larva Ce, in situ reporter) PMID:15338614
- ech-1.2: (adult Ce, in situ reporter) PMID:15338614; (larva Ce, in situ reporter) PMID:15338614
- R12C12.5: (adult Ce, RNA in situ) PMID:16854972
- ocr-2: (Nematoda Life Stage, in situ reporter) PMID:15673683
- cnep-1: (larva Ce, in situ reporter) PMID:15338614; (adult Ce, in situ reporter) PMID:15338614; 1 more
- F41C3.2: (fully-elongated embryo Ce, in situ reporter) PMID:11997343; (L1 larva Ce, in situ reporter) PMID:11997343; 6 more
- ndrr-1: (Nematoda Life Stage, in situ reporter) PMID:21611156
- asm-1: (larva Ce, in situ reporter) PMID:15338614; (adult Ce, in situ reporter) PMID:15338614
- pezo-1: (Nematoda Life Stage, expression assay) PMID:32490809
- kpc-1: (embryo Ce, in situ reporter) PMID:28846083; (Nematoda Life Stage, in situ reporter) PMID:23932402; 4 more
- ced-3 (Cell death protein 3 subunit p17): (L2 larva Ce, in situ reporter) PMID:17329362; (fully-elongated embryo Ce, in situ reporter) PMID:17329362; 12 more
- med-1: (L4 larva Ce, in situ reporter) PMID:17244357; (blastula embryo Ce, RNA in situ) PMID:16979152; 10 more
- lipl-5: (Nematoda Life Stage, in situ reporter) PMID:31340142
- dop-1: (L4 larva Ce, in situ reporter) PMID:14568548; (L2 larva Ce, in situ reporter) PMID:14568548; 4 more
- col-2: (dauer larva Ce, expression assay) PMID:2983191; (dauer larva Ce, northern) PMID:2578467; 2 more
- tlk-1: (Nematoda Life Stage, immunohistochemistry) PMID:20705056; (adult Ce, in situ reporter) PMID:15338614; 5 more
- numr-1: (Nematoda Life Stage, in situ reporter) PMID:20501697
- laat-1 (Lysosomal amino acid transporter 1): (adult Ce, in situ reporter) PMID:22822152; (larva Ce, in situ reporter) PMID:22822152; 3 more
- crim-1: (larva Ce, in situ reporter) PMID:15338614; (Nematoda Life Stage, in situ reporter) PMID:17869238; 1 more
- alh-6: (adult Ce, in situ reporter) PMID:15338614; (larva Ce, in situ reporter) PMID:15338614
- elt-2: (L1 larva Ce, in situ reporter) PMID:17244357; (L1 larva Ce, in situ reporter) PMID:9659934; 25 more
- wapl-1: (Nematoda Life Stage, in situ reporter) PMID:26841696
- cdr-2 (CaDmium Responsive): (larva Ce, in situ reporter) PMID:15338614; (adult Ce, in situ reporter) PMID:15338614
- sulp-8 (STAS domain-containing protein): (Nematoda Life Stage, in situ reporter) PMID:15814591
- pak-2: (larva Ce, in situ reporter) PMID:15338614; (adult Ce, in situ reporter) PMID:15338614
- inx-16: (2-fold embryo Ce, in situ reporter) PMID:19621339; (larva Ce, in situ reporter) PMID:19621339; 5 more
- ceh-38: (L2 larva Ce, in situ reporter) PMID:9661672; (L2 larva Ce, in situ reporter) PMID:17244357; 11 more
- ZK858.6: (larva Ce, in situ reporter) PMID:15338614
- F13C5.2: (L4 larva Ce, in situ reporter) PMID:17244357; (L1 larva Ce, in situ reporter) PMID:17244357; 4 more
- mir-239.2: (L4 larva Ce, northern) PMID:12672692; (embryo Ce, northern) PMID:12672692; 10 more
- acd-3: (Nematoda Life Stage, in situ reporter) PMID:35666106
- gly-13: (L3 larva Ce, in situ reporter) PMID:9867843; (L2 larva Ce, in situ reporter) PMID:9867843; 10 more
- ces-2: (larva Ce, in situ reporter) PMID:16310763; (embryo Ce, in situ reporter) PMID:16310763
- msp-31: (Nematoda Life Stage, immunohistochemistry) PMID:15975936
- syd-2: (Nematoda Life Stage, in situ reporter) PMID:33147118; (Nematoda Life Stage, in situ reporter) PMID:17115039; 1 more
- nhr-209: (adult Ce, RT-PCR) PMID:20460175; (L2 larva Ce, RT-PCR) PMID:20460175; 4 more
- prg-1: (Nematoda Life Stage, expression assay) PMID:36790166; (Nematoda Life Stage, in situ reporter) PMID:18501605; 19 more
- srab-25: (larva Ce, in situ reporter) PMID:15338614
- pqn-67: (adult Ce, in situ reporter) PMID:15338614; (larva Ce, in situ reporter) PMID:15338614
- srab-23: (larva Ce, in situ reporter) PMID:15338614
- pat-3: (Nematoda Life Stage, immunohistochemistry) PMID:7744961; (Nematoda Life Stage, immunohistochemistry) PMID:12781130; 7 more
- K07E3.4 (formate--tetrahydrofolate ligase): (adult Ce, in situ reporter) PMID:15338614; (larva Ce, in situ reporter) PMID:15338614
- fzr-1: (Nematoda Life Stage, in situ reporter) PMID:25562820; (larva Ce, in situ reporter) PMID:11850412; 1 more
- ddx-23: (Nematoda Life Stage, in situ reporter) PMID:26601717; (Nematoda Life Stage, in situ reporter) PMID:18729217
- nep-2 (Neprilysin-2): (Nematoda Life Stage, in situ reporter) PMID:20929849
- rsa-2: (Nematoda Life Stage, in situ reporter) PMID:18692475; (embryo Ce, in situ reporter) PMID:17218259; 3 more
- C45H4.14: (adult Ce, RNA in situ) PMID:16854972
- chts-1: (adult Ce, RT-PCR) PMID:22808160; (Nematoda Life Stage, in situ reporter) PMID:21611156; 2 more
- dif-1: (L3 larva Ce, expression assay) PMID:7774589; (L2 larva Ce, expression assay) PMID:7774589; 5 more
- cmtr-1: (Nematoda Life Stage, in situ reporter) PMID:38810637
- F26H9.5: (larva Ce, in situ reporter) PMID:15338614; (adult Ce, in situ reporter) PMID:15338614
- egl-2: (Nematoda Life Stage, in situ reporter) PMID:10559392; (Nematoda Life Stage, expression assay) PMID:32240955; 3 more
- glb-27: (dauer larva Ce, RT-PCR) PMID:17916248; (embryo Ce, RT-PCR) PMID:17916248; 5 more
- rab-19: (embryo Ce, in situ reporter) PMID:24098140; (larva Ce, in situ reporter) PMID:24098140; 1 more
- cal-4: (adult Ce, in situ reporter) PMID:15338614; (larva Ce, in situ reporter) PMID:15338614
- pycr-4: (L1 larva Ce, in situ reporter) PMID:11997343; (L4 larva Ce, in situ reporter) PMID:11997343; 5 more
- ppw-1: (Nematoda Life Stage, expression assay) PMID:36790166
- hmit-1.3: (Nematoda Life Stage, in situ reporter) PMID:21679696; (adult Ce, in situ reporter) PMID:15338614; 2 more
- ppk-2: (adult Ce, in situ reporter) PMID:15338614; (larva Ce, in situ reporter) PMID:15338614
- arrd-17: (2-fold embryo Ce, in situ reporter) PMID:22300764; (3-fold embryo Ce, in situ reporter) PMID:22300764; 4 more
- dhp-1: (Nematoda Life Stage, in situ reporter) PMID:11167013; (3-fold embryo Ce, in situ reporter) PMID:11167013; 5 more
- tbx-8: (L3 larva Ce, in situ reporter) PMID:17244357; (Nematoda Life Stage, in situ reporter) PMID:22901814; 9 more
- prkl-1: (adult Ce, in situ reporter) PMID:15338614; (adult Ce, in situ reporter) PMID:24098140; 4 more
- F28A10.1 (Methyltransferase FkbM domain-containing protein): (larva Ce, in situ reporter) PMID:15338614; (adult Ce, in situ reporter) PMID:15338614
- F35G12.12 (26S proteasome non-ATPase regulatory subunit 5): (larva Ce, in situ reporter) PMID:15338614; (adult Ce, in situ reporter) PMID:15338614
- nhr-49: (1-day post-L4 adult hermaphrodite Ce, expression assay) PMID:40827213; (Nematoda Life Stage, in situ reporter) PMID:25474470; 3 more
- his-11: (Nematoda Life Stage, in situ reporter) PMID:18198185
- pef-1: (L4 larva Ce, in situ reporter) PMID:11997343; (L3 larva Ce, in situ reporter) PMID:11997343; 5 more
- hic-1: (Nematoda Life Stage, in situ reporter) PMID:30428353
- vha-2: (all stages Ce, northern) PMID:9712884
- pgp-2 (ABC-type xenobiotic transporter): (adult Ce, in situ reporter) PMID:15338614; (adult Ce, in situ reporter) PMID:17202409; 7 more
- chat-1: (adult Ce, in situ reporter) PMID:21170358; (Nematoda Life Stage, in situ reporter) PMID:21170358; 5 more
- F56A8.3: (Nematoda Life Stage, immunohistochemistry) PMID:25874557
- aat-1: (adult Ce, in situ reporter) PMID:15338614; (larva Ce, in situ reporter) PMID:15338614
- nas-22: (larva Ce, in situ reporter) PMID:15338614; (adult Ce, in situ reporter) PMID:15338614
- srh-92: (adult Ce, in situ reporter) PMID:15338614; (larva Ce, in situ reporter) PMID:15338614
- T03F1.6: (fully-elongated embryo Ce, in situ reporter) PMID:11997343; (elongating embryo Ce, in situ reporter) PMID:11997343
- ins-10: (larva Ce, in situ reporter) PMID:24806678
- gar-3: (embryo Ce, RT-PCR) PMID:12927813; (L2 larva Ce, RT-PCR) PMID:12927813; 7 more
- K05C4.3: (embryo Ce, in situ reporter) PMID:11997343
- dmd-10: (fully-elongated embryo Ce, in situ reporter) PMID:17244357; (adult Ce, in situ reporter) PMID:17244357; 4 more
- flp-8: (embryo Ce, RT-PCR) PMID:9685599; (Nematoda Life Stage, immunohistochemistry) PMID:12657671; 1 more
- chdp-1: (Nematoda Life Stage, expression assay) PMID:36126047; (Nematoda Life Stage, in situ reporter) PMID:27415421
- unc-87: (Nematoda Life Stage, expression assay) PMID:11096113; (Nematoda Life Stage, immunohistochemistry) PMID:7929573; 2 more
- rbm-39: (Nematoda Life Stage, in situ reporter) PMID:25673135; (adult Ce, in situ reporter) PMID:15338614; 1 more
- rps-23: (larva Ce, in situ reporter) PMID:15338614; (adult Ce, in situ reporter) PMID:15338614
- ncs-1: (Nematoda Life Stage, immunohistochemistry) PMID:11343658; (L1 larva Ce, in situ reporter) PMID:11343658
- mir-90: (L4 larva Ce, northern) PMID:18981266; (L4 larva Ce, northern) PMID:12672692; 22 more
- sprp-4 (C2H2-type domain-containing protein): (L1 larva Ce, in situ reporter) PMID:17244357; (L3 larva Ce, in situ reporter) PMID:17244357; 4 more
- gap-2: (postembryonic Ce, in situ reporter) PMID:9619631
- sir-2.2: (adult Ce, in situ reporter) PMID:15338614; (Nematoda Life Stage, in situ reporter) PMID:22901814; 6 more
- dyf-5: (adult Ce, in situ reporter) PMID:15338614; (Nematoda Life Stage, in situ reporter) PMID:17420466; 4 more
- gpc-1: (Nematoda Life Stage, in situ reporter) PMID:19189947; (adult Ce, in situ reporter) PMID:15338614; 2 more
- D2024.5: (Nematoda Life Stage, in situ reporter) PMID:21611156
- F29B9.8: (Nematoda Life Stage, in situ reporter) PMID:21611156
- klp-3: (L3 larva Ce, in situ reporter) PMID:9245592; (embryo Ce, in situ reporter) PMID:9245592; 6 more
- pot-1: (Nematoda Life Stage, in situ reporter) PMID:23390606; (Nematoda Life Stage, expression assay) PMID:18329362
- mir-34: (L4 larva Ce, northern) PMID:11679671; (L4 larva Ce, northern) PMID:12672692; 12 more
- mfsd-6: (larva Ce, in situ reporter) PMID:15338614; (Nematoda Life Stage, in situ reporter) PMID:26079877; 1 more
- acs-1: (adult Ce, RNA in situ) PMID:22426533
- glrx-21: (larva Ce, in situ reporter) PMID:15338614
- msp-79 (Major sperm protein 77/79): (Nematoda Life Stage, immunohistochemistry) PMID:15975936
- F08F8.7: (larva Ce, in situ reporter) PMID:15338614; (adult Ce, in situ reporter) PMID:15338614
- srbc-58: (adult Ce, in situ reporter) PMID:15338614; (larva Ce, in situ reporter) PMID:15338614
- srw-112: (adult Ce, in situ reporter) PMID:15338614; (larva Ce, in situ reporter) PMID:15338614
- hosl-1: (adult Ce, in situ reporter) PMID:15338614; (larva Ce, in situ reporter) PMID:15338614
- rpn-3 (26S proteasome non-ATPase regulatory subunit 3): (larva Ce, in situ reporter) PMID:15338614; (adult Ce, in situ reporter) PMID:15338614
- svh-5: (L1 larva Ce, in situ reporter) PMID:17244357; (L3 larva Ce, in situ reporter) PMID:17244357; 5 more
- syp-1: (Nematoda Life Stage, immunohistochemistry) PMID:12231631; (Nematoda Life Stage, immunohistochemistry) PMID:19574299; 5 more
- egl-17: (adult Ce, in situ reporter) PMID:10373307; (adult Ce, in situ reporter) PMID:10993679; 10 more
- alfa-1: (Nematoda Life Stage, in situ reporter) PMID:29731301
- pdr-1: (L3 larva Ce, in situ reporter) PMID:16204351; (embryo Ce, expression assay) PMID:16204351; 11 more
- mir-234 (ncRNA): (adult Ce, RT-PCR) PMID:23599497; (L1 larva Ce, northern) PMID:12672692; 18 more
- dhc-1: (Nematoda Life Stage, in situ reporter) PMID:27864381; (Nematoda Life Stage, in situ reporter) PMID:19357192; 16 more
- dyf-19: (Nematoda Life Stage, in situ reporter) PMID:33005885; (Nematoda Life Stage, in situ reporter) PMID:24231678
- arl-6: (adult Ce, in situ reporter) PMID:15338614; (larva Ce, in situ reporter) PMID:15338614
- flh-1: (L4 larva Ce, northern) PMID:18794349; (adult Ce, western) PMID:18794349; 8 more
- tmem-17: (embryo Ce, in situ reporter) PMID:21740898; (L4 larva Ce, in situ reporter) PMID:21740898; 5 more
- uev-3: (Nematoda Life Stage, in situ reporter) PMID:20592265; (Nematoda Life Stage, in situ reporter) PMID:26657059
- zipt-2.3: (Nematoda Life Stage, in situ reporter) PMID:30996251
- cap-1: (Nematoda Life Stage, expression assay) PMID:36897576; (adult Ce, in situ reporter) PMID:15338614; 1 more
- hlh-17 (Helix-loop-helix protein 17): (L4 larva Ce, in situ reporter) PMID:16014321; (L4 larva Ce, in situ reporter) PMID:18508862; 16 more
- plag-15: (Nematoda Life Stage, in situ reporter) PMID:34130592; (embryo Ce, RNA in situ) PMID:16854972
- nas-27: (larva Ce, in situ reporter) PMID:15338614; (adult Ce, in situ reporter) PMID:15338614
- sel-10: (adult Ce, in situ reporter) PMID:19528325; (Nematoda Life Stage, in situ reporter) PMID:29496961; 10 more
- msd-2 (MSP domain-containing protein): (Nematoda Life Stage, immunohistochemistry) PMID:15975936
- hrpc-1: (L2 larva Ce, in situ reporter) PMID:11997343; (L2 larva Ce, in situ reporter) PMID:17244357; 11 more
- gst-4: (larva Ce, in situ reporter) PMID:15338614; (L2 larva Ce, in situ reporter) PMID:12757851; 5 more
- ndab-1: (adult Ce, in situ reporter) PMID:15338614; (larva Ce, in situ reporter) PMID:15338614
- npp-12: (Nematoda Life Stage, immunohistochemistry) PMID:18216332
- B0507.1: (L3 larva Ce, in situ reporter) PMID:19372275; (adult Ce, in situ reporter) PMID:19372275; 4 more
- plk-2: (Nematoda Life Stage, immunohistochemistry) PMID:31345995; (Nematoda Life Stage, immunohistochemistry) PMID:22018922; 2 more
- cng-1: (adult Ce, in situ reporter) PMID:15750353; (L2 larva Ce, in situ reporter) PMID:15750353; 4 more
- trak-1: (elongating embryo Ce, in situ reporter) PMID:18592415; (fully-elongated embryo Ce, in situ reporter) PMID:18592415; 5 more
- bam-2: (adult Ce, in situ reporter) PMID:14551437; (L4 larva Ce, in situ reporter) PMID:14551437; 4 more
- riok-3: (larva Ce, in situ reporter) PMID:15338614; (adult Ce, in situ reporter) PMID:15338614
- mdl-1: (L1 larva Ce, in situ reporter) PMID:17244357; (L1 larva Ce, in situ reporter) PMID:9764821; 10 more
- math-35: (L1 larva Ce, in situ reporter) PMID:17244357; (fully-elongated embryo Ce, in situ reporter) PMID:17244357; 4 more
- C48B6.2: (embryo Ce, in situ reporter) PMID:11997343; (L2 larva Ce, in situ reporter) PMID:11997343; 2 more
- pnc-1: (Nematoda Life Stage, in situ reporter) PMID:19820182
- ceh-21 (Homeobox protein ceh-21): (Nematoda Life Stage, in situ reporter) PMID:22901814; (L3 larva Ce, in situ reporter) PMID:17244357; 5 more
- sds-22: (Nematoda Life Stage, in situ reporter) PMID:28103229
- acbp-3 (Acyl-CoA-binding protein homolog 3): (L4 larva Ce, RT-PCR) PMID:21539519; (L1 larva Ce, RT-PCR) PMID:21539519
- bli-4: (adult Ce, in situ reporter) PMID:15338614; (2-fold embryo Ce, in situ reporter) PMID:7774813; 7 more
- sra-36: (adult Ce, in situ reporter) PMID:15338614; (larva Ce, in situ reporter) PMID:15338614
- rsp-3: (adult hermaphrodite Ce, RNA in situ) PMID:11091073; (adult Ce, in situ reporter) PMID:15338614; 2 more
- pdi-2: (embryo Ce, RNA in situ) PMID:16854972; (2-fold embryo Ce, immunohistochemistry) PMID:12036960; 9 more
- kin-10: (Nematoda Life Stage, in situ reporter) PMID:21611156; (Nematoda Life Stage, immunohistochemistry) PMID:24824786; 2 more
- emb-9: (enclosing embryo Ce, immunohistochemistry) PMID:9166416; (Nematoda Life Stage, expression assay) PMID:32550405; 12 more
- ceh-30: (L3 larva Ce, in situ reporter) PMID:18056428; (L3 larva Ce, in situ reporter) PMID:18056429; 12 more
- mif-3 (MIF-like protein mif-3): (dauer larva Ce, RT-PCR) PMID:11707322; (L4 larva Ce, RT-PCR) PMID:11707322; 11 more
- elo-1: (larva Ce, in situ reporter) PMID:15338614; (adult Ce, in situ reporter) PMID:15338614
- del-1: (Nematoda Life Stage, in situ reporter) PMID:31735664; (L4 larva Ce, in situ reporter) PMID:10557206; 5 more
- hmg-6: (L4 larva Ce, in situ reporter) PMID:16777607; (L4 larva Ce, in situ reporter) PMID:17244357; 13 more
- acr-8: (Nematoda Life Stage, in situ reporter) PMID:15990870; (embryo Ce, in situ reporter) PMID:15917232
- unc-34: (Nematoda Life Stage, in situ reporter) PMID:17935994; (Nematoda Life Stage, in situ reporter) PMID:16520734; 3 more
- molo-1: (Nematoda Life Stage, in situ reporter) PMID:22922783; (adult Ce, in situ reporter) PMID:15338614; 1 more
- grl-11: (larva Ce, in situ reporter) PMID:15338614
- aff-1: (Nematoda Life Stage, in situ reporter) PMID:29717108; (Nematoda Life Stage, in situ reporter) PMID:17488621; 1 more
- ets-10: (dauer larva Ce, in situ reporter) PMID:31242447
- srz-99: (larva Ce, in situ reporter) PMID:15338614; (adult Ce, in situ reporter) PMID:15338614
- hum-5: (adult Ce, in situ reporter) PMID:15338614; (larva Ce, in situ reporter) PMID:15338614
- saeg-2: (Nematoda Life Stage, in situ reporter) PMID:22901814
- F49C12.6: (fully-elongated embryo Ce, in situ reporter) PMID:17244357; (adult Ce, in situ reporter) PMID:17244357; 4 more
- col-14 (Cuticle collagen 14;Nematode cuticle collagen N-terminal domain-containing protein): (L1 larva Ce, RT-PCR) PMID:8670866; (L4 larva Ce, expression assay) PMID:2983191; 7 more
- gmeb-1: (Nematoda Life Stage, in situ reporter) PMID:22901814
- gcy-28: (Nematoda Life Stage, in situ reporter) PMID:18817734; (adult Ce, in situ reporter) PMID:15338614
- mua-3: (3-fold embryo Ce, immunohistochemistry) PMID:11470828; (2-fold embryo Ce, immunohistochemistry) PMID:11470828; 2 more
- tiar-1: (embryo Ce, in situ reporter) PMID:22180091; (Nematoda Life Stage, immunohistochemistry) PMID:23913578; 7 more
- rab-35: (Nematoda Life Stage, in situ reporter) PMID:18354496; (larva Ce, in situ reporter) PMID:15338614; 3 more
- ruvb-2: (Nematoda Life Stage, immunohistochemistry) PMID:25437307
- ufbp-1: (Nematoda Life Stage, in situ reporter) PMID:21611156
- lin-41: (Nematoda Life Stage, expression assay) PMID:35622497; (adult Ce, in situ reporter) PMID:16458514; 11 more
- ceh-88: (fully-elongated embryo Ce, in situ reporter) PMID:17244357; (1.5-fold embryo Ce, in situ reporter) PMID:17244357; 16 more
- sec-15: (Nematoda Life Stage, in situ reporter) PMID:25102190; (Nematoda Life Stage, in situ reporter) PMID:26459596
- nte-1: (larva Ce, in situ reporter) PMID:15338614; (adult Ce, in situ reporter) PMID:15338614
- sur-7: (Nematoda Life Stage, in situ reporter) PMID:14685271
- mir-81: (L3 larva Ce, in situ reporter) PMID:18981266; (L1 larva Ce, northern) PMID:12672692; 15 more
- mbk-2: (Nematoda Life Stage, in situ reporter) PMID:12967564; (Nematoda Life Stage, in situ reporter) PMID:16338136; 4 more
- col-183: (dauer larva Ce, in situ reporter) PMID:31242447
- C05D9.3: (Nematoda Life Stage, in situ reporter) PMID:21611156
- F58B3.4: (adult Ce, in situ reporter) PMID:15338614; (larva Ce, in situ reporter) PMID:15338614
- nas-38: (larva Ce, in situ reporter) PMID:15338614; (adult Ce, in situ reporter) PMID:15338614
- bro-1: (L4 larva Ce, in situ reporter) PMID:18158917; (L4 larva Ce, in situ reporter) PMID:17706957; 16 more
- mir-358 (ncRNA): (L3 larva Ce, in situ reporter) PMID:18981266; (L4 larva Ce, in situ reporter) PMID:18981266; 1 more
- casc-3: (adult Ce, in situ reporter) PMID:11997343; (L1 larva Ce, in situ reporter) PMID:11997343; 5 more
- phy-4: (fully-elongated embryo Ce, immunohistochemistry) PMID:18276589; (fully-elongated embryo Ce, in situ reporter) PMID:18276589; 12 more
- eftu-2: (all stages Ce, northern) PMID:1739435
- srg-9: (adult Ce, in situ reporter) PMID:15338614; (larva Ce, in situ reporter) PMID:15338614
- iffb-1 (Eukaryotic translation initiation factor 5B): (all stages Ce, RNA in situ) PMID:16937415
- exp-1: (Nematoda Life Stage, in situ reporter) PMID:14555952
- nsph-2: (Nematoda Life Stage, immunohistochemistry) PMID:34316545
- K06H7.1: (adult Ce, in situ reporter) PMID:15338614; (larva Ce, in situ reporter) PMID:15338614
- crld-1: (Nematoda Life Stage, expression assay) PMID:30407909
- F31D4.2: (adult Ce, RNA in situ) PMID:16854972; (L1 larva Ce, RNA in situ) PMID:16854972; 4 more
- unc-120: (adult Ce, in situ reporter) PMID:15338614; (Nematoda Life Stage, in situ reporter) PMID:22901814; 1 more
- C33E10.10: (L3 larva Ce, in situ reporter) PMID:17244357; (L1 larva Ce, in situ reporter) PMID:17244357; 3 more
- eif-2gamma: (adult Ce, in situ reporter) PMID:15338614; (larva Ce, in situ reporter) PMID:15338614
- pgp-13: (adult Ce, in situ reporter) PMID:15522294; (L4 larva Ce, in situ reporter) PMID:15522294; 3 more
- B0280.7: (larva Ce, in situ reporter) PMID:15338614; (adult Ce, in situ reporter) PMID:15338614
- nlp-69: (Nematoda Life Stage, in situ reporter) PMID:22087002
- clp-2: (L2 larva Ce, in situ reporter) PMID:22479198; (L4 larva Ce, in situ reporter) PMID:22479198; 4 more
- mir-38: (embryo Ce, RT-PCR) PMID:23599497; (L1 larva Ce, RT-PCR) PMID:23599497; 9 more
- hmbx-1 (Homeobox-containing protein 1): (adult Ce, in situ reporter) PMID:17244357; (L1 larva Ce, in situ reporter) PMID:17244357; 4 more
- unc-40: (Nematoda Life Stage, expression assay) PMID:31488562; (fully-elongated embryo Ce, in situ reporter) PMID:8861903; 12 more
- sas-5: (Nematoda Life Stage, in situ reporter) PMID:16094371; (Nematoda Life Stage, immunohistochemistry) PMID:15572125; 2 more
- sulp-5: (larva Ce, in situ reporter) PMID:15338614; (adult Ce, in situ reporter) PMID:15338614
- oxa-1: (all stages Ce, in situ reporter) PMID:24472117; (Nematoda Life Stage, in situ reporter) PMID:24472117
- sec-10: (Nematoda Life Stage, in situ reporter) PMID:25102190
- F38C2.7 (C3H1-type domain-containing protein): (embryo Ce, in situ reporter) PMID:17244357
- meg-1: (embryo Ce, expression assay) PMID:28576864; (Nematoda Life Stage, immunohistochemistry) PMID:18202375; 1 more
- F01F1.2: (L1 larva Ce, in situ reporter) PMID:11997343; (embryo Ce, in situ reporter) PMID:11997343; 4 more
- apa-2: (Nematoda Life Stage, in situ reporter) PMID:23482940; (Nematoda Life Stage, immunohistochemistry) PMID:23510716; 2 more
- gsp-4: (L4 larva Ce, in situ reporter) PMID:12670516; (L1 larva Ce, in situ reporter) PMID:12670516; 2 more
- flp-12: (all stages Ce, RT-PCR) PMID:9685599; (Nematoda Life Stage, immunohistochemistry) PMID:12657671
- drp-1: (Nematoda Life Stage, in situ reporter) PMID:24385935; (adult Ce, in situ reporter) PMID:10619028; 1 more
- lin-45: (Nematoda Life Stage, in situ reporter) PMID:23154983
- sgk-1: (Nematoda Life Stage, in situ reporter) PMID:15068796; (Nematoda Life Stage, in situ reporter) PMID:26115433
- hse-5: (L3 larva Ce, in situ reporter) PMID:15003172; (adult Ce, in situ reporter) PMID:15003172; 4 more
- flp-10: (Nematoda Life Stage, immunohistochemistry) PMID:12657671; (all stages Ce, RT-PCR) PMID:9685599
- spat-1 (Protein aurora borealis): (Nematoda Life Stage, immunohistochemistry) PMID:20823068; (Nematoda Life Stage, in situ reporter) PMID:20823068
- rgs-9: (adult Ce, in situ reporter) PMID:15338614; (larva Ce, in situ reporter) PMID:15338614
- smg-2: (Nematoda Life Stage, in situ reporter) PMID:28276441; (Nematoda Life Stage, immunohistochemistry) PMID:15314158; 1 more
- bcl-11: (larva Ce, in situ reporter) PMID:23586691
- gpx-1: (adult Ce, in situ reporter) PMID:15338614; (larva Ce, in situ reporter) PMID:15338614
- smk-1 (Serine/threonine-protein phosphatase 4 regulatory subunit 3-like central domain-containing protein): (adult Ce, in situ reporter) PMID:15338614; (larva Ce, in situ reporter) PMID:15338614; 2 more
- ZK795.3: (L3 larva Ce, in situ reporter) PMID:15877817; (adult Ce, in situ reporter) PMID:15877817; 2 more
- col-11: (embryo Ce, expression assay) PMID:2983191; (adult Ce, expression assay) PMID:2983191; 2 more
- csk-1: (comma embryo Ce, in situ reporter) PMID:19210548; (Nematoda Life Stage, in situ reporter) PMID:19210548; 9 more
- impt-1: (larva Ce, in situ reporter) PMID:15338614; (adult Ce, in situ reporter) PMID:15338614
- aars-2: (L2 larva Ce, in situ reporter) PMID:11997343; (L4 larva Ce, in situ reporter) PMID:11997343; 3 more

Structure: C. elegans anatomical entity
An anatomical entity of the nematode Caenorhabditis elegans.
Identifier: WBbt:0000100
Child terms with annotated genes: Cell (4923); Functional system (5725); Anatomy (5205); Nucleus (8)
